# cyclic nucleotide biosynthetic process

Organism: Schizosaccharomyces pombe
Source: Gene Ontology annotations
Aspect: biological process
Evidence codes: IEA electronic annotation

The chemical reactions and pathways resulting in the formation of a cyclic nucleotide, a nucleotide in which the phosphate group is in diester linkage to two positions on the sugar residue.

Genes annotated directly (1):
- cyr1 (adenylate cyclase): involved in, IEA

Identifier: GO:0009190
Synonyms: cyclic nucleotide anabolism; cyclic nucleotide biosynthesis; cyclic nucleotide formation; cyclic nucleotide synthesis
Parent terms: is a nucleotide biosynthetic process; is a cyclic nucleotide metabolic process
Child terms with annotated genes: cAMP biosynthetic process (1)
